PMC3634068 F6
Homo sapiens, Enrichr library PFOCR Pathways 2023

Study: PMC3634068
Set type: genes read from a pathway figure of a published paper
Resource: https://pfocr.wikipathways.org/

Genes (15):
- ABCC2 (ATP binding cassette subfamily C member 2)
- ACLY (ATP citrate lyase)
- ALAS1 (5'-aminolevulinate synthase 1)
- CYP24A1 (cytochrome P450 family 24 subfamily A member 1)
- CYP2B10
- CYP2B6 (cytochrome P450 family 2 subfamily B member 6)
- CYP2C19 (cytochrome P450 family 2 subfamily C member 19)
- CYP2C65
- CYP2C66
- CYP2C9 (cytochrome P450 family 2 subfamily C member 9)
- CYP3A13
- CYP3A7 (cytochrome P450 family 3 subfamily A member 7)
- DDT (D-dopachrome tautomerase)
- NCOA1 (nuclear receptor coactivator 1)
- RXRA (retinoid X receptor alpha)
